Phenotype: muscle cell of abdominal 6 ventral longitudinal muscle 2
Species: Drosophila melanogaster
Database: FlyBase phenotype annotations (phenotypic class, or the anatomical structure affected)
Description: Any muscle cell (FBbt:00005074) that is part of some abdominal 6 ventral longitudinal muscle 2 (FBbt:00058698).
Identifier: FBbt:00000893
Synonyms: A6 VL2 cell
Parent terms: is a muscle cell of A1-7 ventral longitudinal muscle 2; is a abdominal 6 ventral longitudinal muscle cell; part of abdominal 6 ventral longitudinal muscle 2

Genes whose perturbation gives this phenotype (1):
- numb (numb): numb<1> PMID:8426233
